Organism: Drosophila melanogaster
Source: Gene Ontology annotations
Aspect: molecular function
Evidence codes: IDA direct assay; ISS sequence or structural similarity

Genes annotated directly (4):
- CG6574 (uncharacterized protein): enables, ISS
- Tpc1 (Thiamine pyrophosphate carrier protein 1): enables, IDA PMID:20121944
- CG14694 (uncharacterized protein): enables, ISS
- Tpc2 (Thiamine pyrophosphate carrier protein 2): enables, ISS PMID:20121944

GO term: thiamine transmembrane transporter activity
Enables the transfer of thiamine from one side of a membrane to the other. Thiamine is vitamin B1, a water soluble vitamin present in fresh vegetables and meats, especially liver.
Identifier: GO:0015234
Synonyms: thiamin permease activity; thiamin transmembrane transporter activity; thiamine permease activity; vitamin B1 transporter activity
Parent terms: is a vitamin transmembrane transporter activity; is a azole transmembrane transporter activity; is a sulfur compound transmembrane transporter activity
Child terms with annotated genes: thiamine pyrophosphate transmembrane transporter activity (2)
